GO term: histidine-tRNA ligase activity
Species: Schizosaccharomyces pombe
Database: Gene Ontology annotations
Description: Catalysis of the reaction: ATP + L-histidine + tRNA(His) = AMP + diphosphate + L-histidyl-tRNA(His).
Identifier: GO:0004821
Synonyms: histidyl-tRNA synthetase activity
Parent terms: is a aminoacyl-tRNA ligase activity
Aspect: molecular function
Evidence codes: IBA biological aspect of ancestor; IEA electronic annotation

Genes annotated directly (1):
- hrs1 (histidine--tRNA (His) ligase Hrs1): enables, IEA; IBA
